Organism: Homo sapiens
Source: Enrichr library BioPlex 2017
Set type: proteins that physically interact with the named protein or belong to its complex
Resource: http://bioplex.hms.harvard.edu/

Genes (10):
CSNK1D, DNAJC7, DOCK5, FAM177A1, FUZ, LGALS7, LYPD4, SNX20, SNX21, SPACA1

Gene list: VPS13B
